# demethylation

Organism: Canis lupus familiaris
Source: Gene Ontology annotations
Aspect: biological process
Evidence codes: IEA electronic annotation

The process of removing one or more methyl groups from a molecule.

Genes annotated directly: involved in, IEA (4):
- ALKBH4 (alkB homolog 4, lysine demethylase)
- HR (HR lysine demethylase and nuclear receptor corepressor)
- KDM3A (lysine demethylase 3A)
- KDM3B (lysine demethylase 3B)

Further genes annotated to more specific terms (10):
CYP3A12 CYP1A2 LOC119875773 ALKBH1 ALKBH7 A0A8I3PP56 CYP2D6 LOC119868939 JMJD6 LOC119876349

Identifier: GO:0070988
Parent terms: is a metabolic process
Child terms with annotated genes: oxidative demethylation (10)
